Foxn4 (forkhead box N4)
Mus musculus, DoRothEA, low-confidence levels D and E

Confidence scale: A (highest, curated) to E (lowest, predicted from motifs or co-expression)

Confidence E, positive mode of regulation (64):
Angptl7 Plin1 Hgfac Dgat2 Slc7a10 Ccdc13 Drc3 Epb42 Prxl2a Rsph1 Mrap Plin5 Aldh1l1 Dnaaf1 Rdh10 Hebp2 Lipe Mlxipl Abhd15 Slc19a3 Pfkfb1 Cidec Dlec1 Gpbar1 Banf2
Fzd5 Cntfr Spire2 Enho Gpd1 Fabp4 Tm7sf2 Acacb Acsl1 Dnah9 Cebpa Mtarc1 Nat8l Drc5 Treh Aqp7 Mgst1 Brinp2 Saa4 Poln Nwd2 Retsat Mroh2a Echdc3 Pck1
Lpl Cfap74 Gys2 Rnf157 Adipoq Cdh20 Ms4a8a Pde8b Efcab12 Pank2 Trarg1 Gas2l2 Cidea Plin4
